GO term: negative regulation of gene expression, epigenetic
Species: Schizosaccharomyces pombe
Database: Gene Ontology annotations
Description: An epigenetic process that silences gene expression at specific genomic regions through chromatin remodeling either by modifying higher order chromatin fiber structure, nucleosomal histones, or the cytosine DNA methylation.
Identifier: GO:0045814
Synonyms: down regulation of gene expression, epigenetic; down-regulation of gene expression, epigenetic; downregulation of gene expression, epigenetic
Parent terms: is a negative regulation of gene expression; is a epigenetic regulation of gene expression
Child terms with annotated genes: heterochromatin formation (86)
Aspect: biological process
Evidence codes: IBA biological aspect of ancestor; IC inferred by curator; IMP mutant phenotype

Genes annotated directly (3):
- ash2 (Set1C complex and Lid2 complex subunit Ash2-trithorax family): involved in, IMP PMID:25252312
- phf1 (PHD finger domain-containing protein Phf1): involved in, IBA
- phf2 (Lsd1/2 complex PHD finger domain-containing protein Phf2): involved in, IBA

Genes annotated directly: involved in, IC (4):
- hos2 (class 1 histone deacetylase Hos2)
- set3 (putative histone H3 lysine methyltransferase Set3)
- hif2 (Set3 complex subunit Hif2)
- snt1 (Set3 complex SANT/Myb domain subunit Snt1)

Further genes annotated to more specific terms (83):
hht3, iss10, nrl1, snf22, arb1, lsd1, swd2, rpb2, fft2, arb2, aes1, raf1, cul4, rad25, epe1, ago1, dcr1, cid12, set1, raf2, clr5, clr4, pcr1, prp39, clr2,
hht1, lsd2, cwf10, atf1, pob3, pst1, clr1, chp2, mmi1, hrr1, SPOM_SPAC4H3.06, swd1, php5, hst2, bdf2, fft1, mst2, swd3, prp10, clr6, mtl1, cdc20, rrp8, ers1, hta1,
snf21, paf1, dsh1, pht1, shg1, tri1, lid2, rdp1, hht2, rbx1, hta2, hat1, stc1, tas3, sir2, chp1, php3, hst4, clr3, spf1, rsc7, sgf73, red1, fft3, swi6,
iss1, leo1, sdc1, seb1, mit1, rik1, sfh1, spt16
